Organism: Homo sapiens
Source: Harmonizome dataset COSMIC Cell Line Gene Mutation Profiles
Set type: cell line
Association: gene-cell line associations by mutation of gene in cell line
Measurement: gene mutation by data aggregation

Genes (280):
IER5, ZKSCAN3, SOST, MTMR8, NIN, OR4C12, SIGLEC12, AHI1, XPO7, KSR2, ARRDC4, POLR1B, ANK3, ZNF829, ZIM2, PPFIA1, DCAF12L2, NFKB1, ZMAT3, RAD54L2, KIAA1671, ZNF14, ZNF638, TMEM213, CTNNA1,
PRR5-ARHGAP8, FLRT3, CDC5L, DOCK5, SMARCA4, PF4, USP32, NCR2, SZT2, ZNF324, ZKSCAN5, CDH7, DVL2, SCIN, SESN1, PLEKHA7, AIFM3, HMGB1, TRAPPC8, MRGPRX4, DMGDH, HLA-C, MUC19, FBXW5, ZNF704,
BEND3, ITGA8, SCARB1, AHNAK, MUC6, IGDCC4, PEG3, FARP1, ARHGDIB, MAGEB16, LRP1B, ABCA8, IGSF3, FER1L6, LAMB1, ZSCAN20, SLC5A9, TMC3, INSC, BCOR, LRRK2, FBXL19, MUC4, OR5D3, AFF2,
SLC1A2, PNPLA7, CLASRP, HTT, LYST, ZBP1, DNAH10, DLK2, ADAM33, ZNRD2, ARSH, APLNR, ZFR, LTBP4, CENPN, AGTPBP1, HCN1, GDAP2, PKHD1L1, IQSEC3, NOMO1, CHST6, TMEM168, TBC1D1, CCNQ,
PPRC1, GRB10, PDYN, SIK2, MUC2, SLC27A3, PAG1, FAM86B2, ARPP21, PCDHB12, S100PBP, FBXO6, ENO3, CAPN15, UBE2Z, APLP1, TDRD12, SERPINB10, DBT, ARFGEF3, RGS6, TDH, QSOX2, ECD, TEKT5,
GDF15, DDR1, ABHD3, UGT2A3, UTP18, CAV1, KIR3DL1, MUC5AC, H3-7, MYH2, VCX2, RBP3, RPA2, MARVELD3, SOS1, SLC22A6, FHAD1, DGKH, ST8SIA2, TP53, PLCL1, PCDHB2, CCDC141, PCNX2, SIGLEC10,
NOTCH2, EPB41L4A, ITGAD, PSMB7, IGSF10, RYR3, MAGI2, MUC5B, NSD3, KRTAP5-2, GRIN3A, OR1S1, LBP, ZNF486, FN3K, NPM3, GRIA4, CADPS2, FBN1, KRT8P11, EIF4G1, JPH3, TNRC18, TNR, WDR72,
NAV1, SNTB1, MAGEB1, MYO1A, POLR2A, BTBD17, GALC, CCDC90B, OTOGL, RRBP1, CENPE, OVCH1, DAPK1, PSMB9, GPBAR1, ABCC2, PAK3, HEATR5A, ABCB6, LUZP1, FCGBP, SLC6A14, RYR1, VPS26A, RBM20,
NUP210L, RAPGEF2, LAMA5, SH3BGR, ZNF253, RAI14, SLC12A1, ABCA5, POLA1, ZNF786, KIFAP3, RBMS1, MTMR10, ZNG1C, KRTAP5-5, ENSA, TTN, MADD, FHDC1, BLTP3B, TMEM167A, GRK5, ADAMTS18, TMEM184A, SPTBN1,
CR1, TMC1, B4GALNT2, ADGRG4, KLB, ITPRID1, MAGEB10, NCAPD3, TENT5D, SF3B1, DST, RNF152, GUSB, BCKDK, FSTL4, SCN10A, CRIPAK, DYSF, FAM149A, PRUNE2, SIPA1L1, RP1L1, SLTM, LRRC43, EVC,
KCND1, CRISPLD1, ADORA1, DOCK3, PIK3R1, STX6, TULP1, HDAC4, DIAPH1, MPHOSPH8, XIRP2, USH2A, MGST3, XIAP, HELZ, ZNF12, KIF21B, RADIL, AP1M2, KIF1A, MICAL1, WNK2, BSN, MED17, TMCO1,
MDFIC, MTUS2, TRERF1, CHIT1, SEPTIN14

Gene list: GAMG
Human glioblastoma cell line. (BRENDA Tissue and Enzyme Source Ontology, BTO_0004860)
